# UHRF2

Organism: Homo sapiens
Source: Harmonizome dataset Pathway Commons Protein-Protein Interactions
Set type: interacting protein
Association: protein-protein associations from low-throughput or high-throughput protein-protein interaction data
Measurement: association by data aggregation

ubiquitin-like with PHD and ring finger domains 2, E3 ubiquitin protein ligase. This gene encodes a nuclear protein which is involved in cell-cycle regulation. The encoded protein is a ubiquitin-ligase capable of ubiquinating PCNP (PEST-containing nuclear protein), and together they may play a role in tumorigenesis. The encoded protein contains an NIRF_N domain, a PHD finger, a set- and ring-associated (SRA) domain, and a RING finger domain and several of these domains have been shown to be essential for the regulation of cell proliferation. This protein may also have a role in intranuclear degradation of polyglutamine aggregates. Alternative splicing results in multiple transcript variants some of which are non-protein coding. [provided by RefSeq, Feb 2012] (NCBI Entrez Gene Database, 115426)

Genes (148):
- TAF3 (TATA-box binding protein associated factor 3)
- VRK1 (VRK serine/threonine kinase 1)
- CCNA2 (cyclin A2)
- HPF1 (histone PARylation factor 1)
- GTF2I (general transcription factor IIi)
- CTNNB1 (catenin beta 1)
- PTEN (phosphatase and tensin homolog)
- PKNOX1 (PBX/knotted 1 homeobox 1)
- CHD1 (chromodomain helicase DNA binding protein 1)
- BAX (BCL2 associated X, apoptosis regulator)
- DNMT3B (DNA methyltransferase 3 beta)
- UBE2W (ubiquitin conjugating enzyme E2 W)
- LCK (LCK proto-oncogene, Src family tyrosine kinase)
- SP1 (Sp1 transcription factor)
- CDK6 (cyclin dependent kinase 6)
- CCNE1 (cyclin E1)
- YY1 (YY1 transcription factor)
- CDK1 (cyclin dependent kinase 1)
- PCNP (PEST proteolytic signal containing nuclear protein)
- TAF2 (TATA-box binding protein associated factor 2)
- ZBTB35 (zinc finger and BTB domain containing 35)
- NGEF (neuronal guanine nucleotide exchange factor)
- TP53 (tumor protein p53)
- E2F1 (E2F transcription factor 1)
- TAF13 (TATA-box binding protein associated factor 13)
- APEX1 (apurinic/apyrimidinic endodeoxyribonuclease 1)
- MTCL3 (MTCL family member 3)
- BCAR1 (BCAR1 scaffold protein, Cas family member)
- MCL1 (MCL1 apoptosis regulator, BCL2 family member)
- TAF1 (TATA-box binding protein associated factor 1)
- MIDEAS (mitotic deacetylase associated SANT domain protein)
- BRD7 (bromodomain containing 7)
- PCNA (proliferating cell nuclear antigen)
- EHMT2 (euchromatic histone lysine methyltransferase 2)
- MPG (N-methylpurine DNA glycosylase)
- BRCA1 (BRCA1 DNA repair associated)
- ZZZ3 (zinc finger ZZ-type containing 3)
- BTAF1 (B-TFIID TATA-box binding protein associated factor 1)
- S100A8 (S100 calcium binding protein A8)
- TRIM8 (tripartite motif containing 8)
- KDM5A (lysine demethylase 5A)
- SAP130 (Sin3A associated protein 130)
- WIZ (WIZ zinc finger)
- ING2 (inhibitor of growth family member 2)
- TAF6 (TATA-box binding protein associated factor 6)
- NR2F1 (nuclear receptor subfamily 2 group F member 1)
- TFAP4 (transcription factor AP-4)
- SIN3B (SIN3 transcription regulator family member B)
- HDAC2 (histone deacetylase 2)
- CHRAC1 (chromatin accessibility complex subunit 1)
- TRIM27 (tripartite motif containing 27)
- TERF2IP (TERF2 interacting protein)
- YEATS2 (YEATS domain containing 2)
- PRDM16 (PR/SET domain 16)
- SMARCC2 (SWI/SNF related BAF chromatin remodeling complex subunit C2)
- THYN1 (thymocyte nuclear protein 1)
- TTF2 (transcription termination factor 2)
- CDK2 (cyclin dependent kinase 2)
- RAN (RAN, member RAS oncogene family)
- CCNB1 (cyclin B1)
- CTBP1 (C-terminal binding protein 1)
- CD27 (CD27 molecule)
- LYN (LYN proto-oncogene, Src family tyrosine kinase)
- TAF11 (TATA-box binding protein associated factor 11)
- ING1 (inhibitor of growth family member 1)
- HMGB2 (high mobility group box 2)
- UBE2D1 (ubiquitin conjugating enzyme E2 D1)
- NR2F6 (nuclear receptor subfamily 2 group F member 6)
- TFCP2L1 (transcription factor CP2 like 1)
- ARID1A (AT-rich interaction domain 1A)
- DNMT1 (DNA methyltransferase 1)
- SUMO2 (small ubiquitin like modifier 2)
- SKP1 (S-phase kinase associated protein 1)
- TAF8 (TATA-box binding protein associated factor 8)
- CKAP5 (cytoskeleton associated protein 5)
- SP3 (Sp3 transcription factor)
- TERF2 (telomeric repeat binding factor 2)
- CABIN1 (calcineurin binding protein 1)
- RB1 (RB transcriptional corepressor 1)
- HDAC1 (histone deacetylase 1)
- ZBTB7A (zinc finger and BTB domain containing 7A)
- TWF2 (twinfilin actin binding protein 2)
- TAF9B (TATA-box binding protein associated factor 9b)
- NFIA (nuclear factor I A)
- DNTTIP1 (deoxynucleotidyltransferase terminal interacting protein 1)
- NFATC2 (nuclear factor of activated T cells 2)
- DNMT3A (DNA methyltransferase 3 alpha)
- TAF12 (TATA-box binding protein associated factor 12)
- CLOCK (clock circadian regulator)
- PPP6R3 (protein phosphatase 6 regulatory subunit 3)
- UBP1 (upstream binding protein 1)
- TAF4 (TATA-box binding protein associated factor 4)
- DDX39B (DExD-box helicase 39B)
- RAD50 (RAD50 double strand break repair protein)
- MBD2 (methyl-CpG binding domain protein 2)
- UBE2K (ubiquitin conjugating enzyme E2 K)
- RBCK1 (RANBP2-type and C3HC4-type zinc finger containing 1)
- EHMT1 (euchromatic histone lysine methyltransferase 1)
- ZHX3 (zinc fingers and homeoboxes 3)
- HMGB3 (high mobility group box 3)
- H3C2 (H3 clustered histone 2)
- BCL2L1 (BCL2 like 1)
- HMGB1 (high mobility group box 1)
- FYN (FYN proto-oncogene, Src family tyrosine kinase)
- TAF1B (TATA-box binding protein associated factor, RNA polymerase I subunit B)
- ESRRA (estrogen related receptor alpha)
- BPTF (bromodomain PHD finger transcription factor)
- TBP (TATA-box binding protein)
- TAF4B (TATA-box binding protein associated factor 4b)
- CTCF (CCCTC-binding factor)
- MTA3 (metastasis associated 1 family member 3)
- TAF9 (TATA-box binding protein associated factor 9)
- ZBTB7B (zinc finger and BTB domain containing 7B)
- CCND1 (cyclin D1)
- CDK4 (cyclin dependent kinase 4)
- PHF8 (PHD finger protein 8)
- SUMO1 (small ubiquitin like modifier 1)
- MDC1 (mediator of DNA damage checkpoint 1)
- SMARCB1 (SWI/SNF related BAF chromatin remodeling complex subunit B1)
- UBE2D2 (ubiquitin conjugating enzyme E2 D2)
- USP7 (ubiquitin specific peptidase 7)
- JAK3 (Janus kinase 3)
- ZNF462 (zinc finger protein 462)
- UBE2I (ubiquitin conjugating enzyme E2 I)
- SMAD4 (SMAD family member 4)
- UHRF1 (ubiquitin like with PHD and ring finger domains 1)
- TAF10 (TATA-box binding protein associated factor 10)
- ARID2 (AT-rich interaction domain 2)
- TAF7 (TATA-box binding protein associated factor 7)
- SMARCE1 (SWI/SNF related BAF chromatin remodeling complex subunit E1)
- PTPRC (protein tyrosine phosphatase receptor type C)
- NAV3 (neuron navigator 3)
- TOPBP1 (DNA topoisomerase II binding protein 1)
- POLE2 (DNA polymerase epsilon 2, accessory subunit)
- ZNF335 (zinc finger protein 335)
- UBC (ubiquitin C)
- UBE2D3 (ubiquitin conjugating enzyme E2 D3)
- INO80E (INO80 complex subunit E)
- NFIC (nuclear factor I C)
- NR2F2 (nuclear receptor subfamily 2 group F member 2)
- PARP2 (poly(ADP-ribose) polymerase 2)
- RAD51 (RAD51 recombinase)
- USF2 (upstream transcription factor 2, c-fos interacting)
- TAF5 (TATA-box binding protein associated factor 5)
- UBE2D4 (ubiquitin conjugating enzyme E2 D4)
- MDM2 (MDM2 proto-oncogene)
- TFCP2 (transcription factor CP2)
- ATXN1 (ataxin 1)

Link: http://www.ncbi.nlm.nih.gov/gene/115426
